BL3390 (E2F1)
Homo sapiens, Harmonizome dataset NURSA Protein Complexes

Set type: protein complex
Association: protein-protein complex associations by identification of protein in complex recovered using IP-MS
Measurement: protein complex by immuno-precipitation followed by mass spectrometry

Genes (172):
ACTB, ACTC1, ACTL6A, AHNAK, AMDHD1, ANLN, ANXA1, ANXA2, API5, ATXN10, BHLHE40, CCAR1, CCT3, CCT5, CDC27, CHD8, CHERP, CKAP5, CLASP1, CLASP2, CNOT1, CNOT12, COPS2, COPS4, COPS5,
COPS8, CUL3, CUL4A, DDB1, DDX17, DDX39A, DDX5, DHX9, DIDO1, DNM2, DNM3, DSP, DST, E2F1, EEF1A1, EEF1A2, EIF4A1, EIF4A2, EIF4A3, EIF4G1, ENO1, ENO3, EWSR1, FAM161A, FASN,
FEN1, FHL2, FHL3, GALNTL6, GAPDH, GATAD2B, GCN1, GTF2I, GTF3C3, H4C16, HCFC1, HDAC1, HDLBP, HELLS, HLTF, HMG20B, HNRNPK, HNRNPU, HSP90AA1, HSP90AB1, HSP90B1, HSPA1B, HSPA1L, HSPA2, HSPA5,
HSPA6, HSPA8, HSPB1, HSPD1, IGFBP3, IQGAP1, JUP, KDM1A, KIF11, KIF23, KPNB1, LGALS7, LMNA, MAD1L1, MARS1, MATR3, MKI67, MYH9, NACA, NCAPD3, NCAPG2, NCAPH, NCAPH2, NDRG1, NES,
NIBAN2, NOLC1, NR3C1, NUMA1, OR5D16, OXSR1, PARP1, PCBP1, PCBP2, PDCD10, PIAS2, POLDIP3, POLR1C, PRPF6, PRPF8, RACGAP1, RANGAP1, RB1, RBM10, RBMXL1, RCN1, RFC2, RFC4, RFC5, RIF1,
ROCK2, RPLP0, RPLP2, RPRD2, RPS27A, RRM2, RRN3, RUVBL2, SEPTIN2, SEPTIN7, SEPTIN9, SFPQ, SMARCC1, SMC1A, SMC2, SMC3, SMC4, SNRNP200, STAT2, TAF15, TARDBP, TBC1D5, TFDP1, TFDP2, TNPO2,
TOP2A, TOP2B, TOP3B, TPR, TRIM28, TRIP13, TUBA1B, TUBA3E, TUBA4A, TUBAL3, TUBB, TUBB2A, TUBB4B, TUBB6, TUBB7P, U2AF1, UBA52, WASHC2C, WRNIP1, XPO1, XRCC6, ZNF275
